Organism: Homo sapiens
Source: MSigDB 2026.2.Hs, GO biological process

Members (6):
NTSR1 NUDT10 NUDT11 NUDT3 NUDT4 NUDT4B

Gene set: GOBP_INOSITOL_PHOSPHATE_CATABOLIC_PROCESS
inositol phosphate catabolic process
Exact source: GO:0071545
